Curated Gene Ontology annotations of one organism
Evidence codes: EXP inferred from experiment

extracellular region (cellular component, GO:0005576)
- P58609 (Toxin Iob1): located in, EXP PMID:11423127

Organism: Isyndus obscurus
